# negative regulation of vasculature development

Organism: Homo sapiens
Source: Gene Ontology annotations
Aspect: biological process
Evidence codes: IMP mutant phenotype

Any process that stops, prevents or reduces the frequency, rate or extent of vasculature development.

Genes annotated directly (1):
- MIR101-1 (microRNA 101-1): acts upstream of, IMP PMID:27693460

Further genes annotated to more specific terms (157):
MIR125B1, MIR125A, SULF1, MIR492, ADGRB1, CCN6, NAXE, SYNJ2BP, ATF2, MIR137, PF4, ADAMTS9, STAT1, THBS1, MIR494, MIR30C1, PPARG, COL4A2, ECSCR, CXCR3, MIR20B, KLF2, SPINK5, ANGPT4, CXCL10,
GHRL, SERPINF1, ROCK2, MIR1298, HLA-G, MIR30B, TEK, ALOX5, CTNND1, CCR2, TNF, PRL, TGFB2, IL17F, MIR217, MIR222, ZNF354C, FYN, MIR34B, MIR20A, MIR200B, KRIT1, PDE3B, ADGRB3, ABCC8,
THBS4, MIR16-1, E2F2, MIR30E, QKI, SEMA6A, COL4A3, MIR212, STAB1, YJEFN3, MIR21, PIK3CB, DAB2IP, PGK1, FASLG, SPRED1, MIR29C, SEMA4A, ANGPTL7, NPR1, MIR146A, SPARC, RGCC, MIR487B, MIR503,
GDF2, MIR205, MIR138-1, AGO1, VASH1, MIR19A, MIR361, MIR375, ADAMTS1, THBS2, ROCK1, PLK2, DCN, MIR17, MIR34A, ADGRB2, SLC12A2, PTPRM, MIR34C, MIR10A, MIR15B, KLF4, MIR424, CD36, HHEX,
MIR495, MIR377, MIR885, MIR15A, EPN2, CREB3L1, RELA, MIR214, CTNNB1, PTPN6, CNMD, MIR143, MIR640, MIR24-1, SARS1, MIR505, HOXA5, FOXC1, EMILIN1, MIR18A, MIR145, SEMA3E, SPRY2, FOXJ2, MIR199B,
MIR939, APOH, ISM1, FBLN5, FOXO4, EPN1, GTF2I, CLDN5, MINAR1, EFNA3, MIR193A, ATP2B4, WNT4, MIR329-1, MIR106B, AMOT, CD160, TNMD, HGS, MIR221, MECP2, PML, SHC1, MIR29A, HSPG2,
MIR92A1, GADD45A, KLK3, HRG, NPPB, MIR185, SERPINE1

Identifier: GO:1901343
Synonyms: down regulation of vasculature development; down-regulation of vasculature development; downregulation of vasculature development
Parent terms: is a negative regulation of developmental process; is a negative regulation of multicellular organismal process; is a regulation of vasculature development
Regulates: negatively regulates vasculature development
Child terms with annotated genes: negative regulation of vasculature development involved in avascular cornea development in camera-type eye (1); negative regulation of blood vessel morphogenesis (156)
